microRNA set: Ethanol oxidation
Species: Homo sapiens
Database: miEAA, miRPathDB Reactome mature

microRNAs (1):
- hsa-miR-1286
